# condensed nuclear chromosome

Organism: Gallus gallus
Source: Gene Ontology annotations
Aspect: cellular component
Evidence codes: IBA biological aspect of ancestor; IEA electronic annotation; ISS sequence or structural similarity

A highly compacted molecule of DNA and associated proteins resulting in a cytologically distinct nuclear chromosome.

Genes annotated directly (4):
- CHEK1 (checkpoint kinase 1): located in, ISS
- DMC1 (DNA meiotic recombinase 1): is active in, IBA | located in, IEA
- RAD51 (RAD51 recombinase): is active in, IBA | located in, ISS; IEA
- SHOC1 (shortage in chiasmata 1): is active in, IBA | located in, IEA

Genes annotated directly: located in, IEA (25):
A0A8V0ZUU8, ADD3, AGO3, CDX2, H2AX, HORMAD1, LRPPRC, NCAPG, NCAPG2, NEK2, NIFK, NOL6, RAD21, RAD21L1, RCC1, RPA1, RRS1, RSPH1, SGF29, SMC1B, SMC4, SUN2, SYCP1, TEX11, TOPBP1

Genes annotated directly: is active in, IBA (4):
- RAD50 (RAD50 double strand break repair protein)
- PSMC3IP (PSMC3 interacting protein)
- CCDC36 (coiled-coil domain containing 36)
- BRCA1 (BRCA1 DNA repair associated)

Further genes annotated to more specific terms (20):
- A0A8V0XNL9
- A0A8V0YA49
- A0A8V1A0G1
- BLM (Bloom syndrome RecQ like helicase)
- BRCA2 (BRCA2, DNA repair associated)
- FKBP6 (FK506 binding protein 6)
- HORMAD2 (HORMA domain containing 2)
- HSPA2 (heat shock protein family A (Hsp70) member 2)
- HUS1 (HUS1 checkpoint clamp component)
- MEI4 (meiotic double-stranded break formation protein 4)
- NAIF1 (nuclear apoptosis inducing factor 1)
- PLK1 (polo like kinase 1)
- RAD9A (RAD9 checkpoint clamp component A)
- RAD9B (RAD9 checkpoint clamp component B)
- RNF212 (ring finger protein 212)
- SMC3 (structural maintenance of chromosomes 3)
- SYCE2 (synaptonemal complex central element protein 2)
- SYCE3 (synaptonemal complex central element protein 3)
- SYCP3 (synaptonemal complex protein 3)
- TEX12 (testis expressed 12)

Identifier: GO:0000794
Parent terms: is a nuclear chromosome; is a condensed chromosome
Child terms with annotated genes: recombination nodule (1); checkpoint clamp complex (3); synaptonemal structure (27)
